Apoptosis suppressors, FerrDb: gene and evidence
Organism: Homo sapiens

PALB2: GOBP: negative regulation of apoptotic process [PALB2 inhibits Apoptosis; go]
GNAI2: GOBP: negative regulation of apoptotic process [GNAI2 inhibits Apoptosis; go]
RB1CC1: GOBP: negative regulation of apoptotic process [RB1CC1 inhibits Apoptosis; go]
DDIAS: GOBP: negative regulation of apoptotic process [DDIAS inhibits Apoptosis; go]
AGAP2: GOBP: negative regulation of apoptotic process [AGAP2 inhibits Apoptosis; go]
STAT5B: GOBP: negative regulation of apoptotic process [STAT5B inhibits Apoptosis; go]
PTCRA: GOBP: negative regulation of apoptotic process [PTCRA inhibits Apoptosis; go]
CCR5: GOBP: negative regulation of apoptotic process [CCR5 inhibits Apoptosis; go]
CREB1: GOBP: negative regulation of apoptotic process [CREB1 inhibits Apoptosis; go]
CDKN1A: GOBP: negative regulation of apoptotic process [CDKN1A inhibits Apoptosis; go]
KRIT1: GOBP: negative regulation of apoptotic process [KRIT1 inhibits Apoptosis; go]
IRF7: GOBP: negative regulation of apoptotic process [IRF7 inhibits Apoptosis; go]
ARHGEF2: GOBP: negative regulation of apoptotic process [ARHGEF2 inhibits Apoptosis; go]
DPEP1: GOBP: negative regulation of apoptotic process [DPEP1 inhibits Apoptosis; go]
MYOCD: GOBP: negative regulation of apoptotic process [MYOCD inhibits Apoptosis; go]
PDCD4: GOBP: negative regulation of apoptotic process [PDCD4 inhibits Apoptosis; go]
RACK1: GOBP: negative regulation of apoptotic process [RACK1 inhibits Apoptosis; go]
COPS5: GOBP: negative regulation of apoptotic process [COPS5 inhibits Apoptosis; go]
UNC5B: GOBP: negative regulation of apoptotic process [UNC5B inhibits Apoptosis; go]
AVP: GOBP: negative regulation of apoptotic process [AVP inhibits Apoptosis; go]
RPS6KA3: GOBP: negative regulation of apoptotic process [RPS6KA3 inhibits Apoptosis; go]
TNF: GOBP: negative regulation of apoptotic process [TNF inhibits Apoptosis; go]
ANGPT1: GOBP: negative regulation of apoptotic process [ANGPT1 inhibits Apoptosis; go]
RTKN2: GOBP: negative regulation of apoptotic process [RTKN2 inhibits Apoptosis; go]
ASNS: GOBP: negative regulation of apoptotic process [ASNS inhibits Apoptosis; go]
